Organism: Homo sapiens
Source: Harmonizome dataset GeneSigDB Published Gene Signatures
Set type: PubMedID
Association: gene-PubMedID associations by PubMedID of publication reporting gene signature
Measurement: association by data aggregation

Genes (60):
ACTG2, AHR, AOPEP, AOX1, AXIN2, CAVIN4, CCDC80, CCN1, CCN2, CCN4, CCN5, CD9, CDH17, CDHR1, CDO1, COL8A1, CSRP1, DPYSL3, DUSP1, EHD1, FGD6, FOXC1, FZD1, GCAT, GPT2,
IER3, IGFBP4, INHBA, IRX3, MICAL2, MTAP, NECTIN3, NFATC4, NUDT4, P4HA2, PBX3, PCSK6, PDGFC, PDLIM5, PFKP, PMEPA1, RDH10, RELL1, ROCK2, SCEL, SCHIP1, SDC2, SLC1A4, SPECC1, ST6GAL1,
STBD1, STK17B, TAGLN, THBS1, TIMP3, TJP1, TLL1, TNFAIP6, TNFRSF11B, TSLP

Gene list: 16581771-tableS1a
Study: PMID:16581771
Link: http://genesigdb.org/genesigdb/signaturedetail.jsp?signatureId=16581771-tableS1a
